# NT5DC2

Organism: Homo sapiens
Source: miEAA, miRTarBase mature

microRNAs (9):
- hsa-miR-16-5p
- hsa-miR-423-3p
- hsa-miR-455-3p
- hsa-miR-221-3p
- hsa-let-7e-5p
- hsa-miR-484
- hsa-let-7b-5p
- hsa-miR-760
- hsa-miR-26b-5p
